# distal tip cell migration variant

Organism: Caenorhabditis elegans
Source: WormBase phenotype annotations

Variations in the migration pattern of distal tip cells compared to control animals. In C. elegans, DTCs located on the anterior and posterior ends of the gonad primordium typically migrate in a symmetrical U-shaped pattern.

Genes whose perturbation gives this phenotype (173):
- let-765: (RNAi) WBPaper00028783
- glb-4 (GLOBIN domain-containing protein): (RNAi) WBPaper00028783
- cogc-1: (RNAi) WBPaper00026979
- erm-1: (allele) WB:WBVar00249709; (RNAi) WBPaper00028783
- vab-10: (allele) WBPaper00040080; (RNAi) WBPaper00028783
- gex-3: (RNAi) WBPaper00028783
- pha-1: (RNAi) WBPaper00028783
- psf-1: (RNAi) WBPaper00028783
- ruvb-1: (RNAi) WBPaper00028783
- ndc-80 (Kinetochore protein ndc-80): (RNAi) WBPaper00026979
- apc-1: (RNAi) WBPaper00028783
- hst-2: (RNAi) WBPaper00024916
- ula-1: (RNAi) WBPaper00028783
- C24D10.4: (RNAi) WBPaper00028783
- pro-1: (allele) WB:WBVar00090923
- ifc-2 (IF rod domain-containing protein;Intermediate Filament, C;Intermediate filament protein ifc-2): (RNAi) WBPaper00028783
- icd-2: (RNAi) WBPaper00028783
- C49A1.11: (allele) WBPaper00026796
- tra-2 (Sex-determining transformer protein 2): (RNAi) WBPaper00028783
- unc-112: (allele) WBPaper00059757; (RNAi) WBPaper00028783
- unc-130: (allele) WBPaper00004380
- blmp-1 (B lymphocyte-induced maturation protein 1 homolog): (allele) WB:WBVar00241696
- Y71F9AM.8: (RNAi) WBPaper00026979
- unc-129: (allele) WBPaper00005809
- H06I04.3: (RNAi) WBPaper00028783
- ifd-2: (allele) WBPaper00004897
- pst-1 (Adenosine 3'-phospho 5'-phosphosulfate transporter 1): (allele) WBPaper00036358
- unc-6: (allele) WBPaper00005809
- unc-32: (RNAi) WBPaper00028783
- unc-52: (allele) WBPaper00005809; (RNAi) WBPaper00005809
- unc-73: (allele) WBPaper00046150; (RNAi) WBPaper00028783
- sor-3: (allele) WBPaper00028988
- rac-3: (allele) WBPaper00046150
- abi-1: (RNAi) WBPaper00033098
- tba-1: (RNAi) WBPaper00028783
- suex-2: (RNAi) WBPaper00028783
- cogc-4: (RNAi) WBPaper00026979; (RNAi) WBPaper00028783
- srf-4: (allele) WB:WBVar00054522
- unc-53: (allele) WBPaper00051452
- rab-8: (RNAi) WBPaper00028783
- F55F10.1: (RNAi) WBPaper00028783
- dcaf-13: (RNAi) WBPaper00028783
- mec-8: (allele) WBPaper00005809
- xpo-2: (RNAi) WBPaper00028783
- mig-6: (allele) WBPaper00033006; (RNAi) WBPaper00028783; (RNAi) WBPaper00033006
- rac-2: (allele) WBPaper00046150; (RNAi) WBPaper00030828; (RNAi) WBPaper00005004
- eif-2Bdelta: (RNAi) WBPaper00028783
- cogc-5: (RNAi) WBPaper00026979
- cbp-1: (RNAi) WBPaper00028783
- npp-6 (NUP160 middle TPR domain-containing protein): (RNAi) WBPaper00028783
- zen-4: (RNAi) WBPaper00028783
- mrpl-2: (RNAi) WBPaper00028783
- Y51H7C.41: (RNAi) WBPaper00026979
- ccdc-55 (Nuclear speckle splicing regulatory protein 1 homolog): (RNAi) WBPaper00028783; (RNAi) WBPaper00040713
- gon-14: (RNAi) WBPaper00028783
- noca-1: (RNAi) WBPaper00028783
- rbd-1: (RNAi) WBPaper00028783
- ced-10: (RNAi) WBPaper00028783; (RNAi) WBPaper00030828
- Y71F9AM.7: (RNAi) WBPaper00026979; (RNAi) WBPaper00028783
- rpl-11.1: (RNAi) WBPaper00028783
- adn-2: (allele) WB:WBVar00241561
- nsun-1: (RNAi) WBPaper00028783
- tbb-1: (RNAi) WBPaper00028783
- cyd-1: (RNAi) WBPaper00028783
- pfd-6: (RNAi) WBPaper00028783
- act-1: (RNAi) WBPaper00028783
- cct-1: (RNAi) WBPaper00028783
- nifk-1: (RNAi) WBPaper00028783
- Y71F9AM.9: (RNAi) WBPaper00026979
- cogc-2: (RNAi) WBPaper00026979; (RNAi) WBPaper00028783
- hpo-18: (RNAi) WBPaper00028783
- dbl-1: (allele) WBPaper00005809
- vpr-1: (allele) WBPaper00031951
- C43F9.18: (allele) WBPaper00031951
- Y71F9AM.11: (RNAi) WBPaper00026979
- mig-18: (allele) WBPaper00003598; (allele) WBPaper00044520
- clr-1: (allele) WBPaper00005809
- tbb-2 (Tubulin beta-2 chain): (RNAi) WBPaper00028783
- npp-10: (RNAi) WBPaper00028783
- vab-3: (allele) WB:WBVar00144308; (RNAi) WBPaper00028783; (RNAi) WBPaper00030828
- srf-9: (allele) WB:WBVar00142844
- hlh-2: (RNAi) WBPaper00028783; (RNAi) WBPaper00033102; (RNAi) WBPaper00046828
- cdc-42: (RNAi) WBPaper00028783
- R02F2.7: (RNAi) WBPaper00028783
- mab-31 (Male abnormal protein mab-31): (RNAi) WBPaper00026979
- lin-5: (RNAi) WBPaper00028783
- act-4: (RNAi) WBPaper00028783
- snr-5: (RNAi) WBPaper00028783
- txt-5: (allele) WBPaper00033006
- rnf-121: (allele) WBPaper00040713
- mig-2: (allele) WBPaper00032090; (RNAi) WBPaper00030828
- D1069.3: (RNAi) WBPaper00028783
- cogc-6 (Conserved oligomeric Golgi complex subunit 6): (RNAi) WBPaper00026979
- sys-1: (RNAi) WBPaper00033102
- ina-1: (RNAi) WBPaper00028783; (RNAi) WBPaper00030828
- lin-42: (RNAi) WBPaper00028283
- emb-9: (allele) WBPaper00033006; (allele) WBPaper00040598; (RNAi) WBPaper00033006
- sqv-5: (allele) WBPaper00028501
- cogc-3: (RNAi) WBPaper00026979; (RNAi) WBPaper00028783
- F58A4.1: (RNAi) WBPaper00028783
- cogc-8: (RNAi) WBPaper00026979
- M03A1.13: (allele) WBPaper00031951
- hlh-12: (RNAi) WBPaper00028783; (RNAi) WBPaper00046828
- npp-9: (RNAi) WBPaper00028783
- dyn-1: (RNAi) WBPaper00028783
- prp-9: (RNAi) WBPaper00028783
- rbx-2: (RNAi) WBPaper00028783
- ced-5: (allele) WB:WBVar00090268; (RNAi) WBPaper00028783
- tln-1: (RNAi) WBPaper00006281; (RNAi) WBPaper00028783; (RNAi) WBPaper00040713
- tba-2: (RNAi) WBPaper00028783
- vab-1: (allele) WBPaper00031951
- tbg-1: (RNAi) WBPaper00028783
- Y92H12A.t1: (RNAi) WBPaper00026923; (RNAi) WBPaper00028783
- efn-2: (allele) WBPaper00031951
- arf-5: (RNAi) WBPaper00028783
- smc-4: (RNAi) WBPaper00028783
- icd-1 (Transcription factor BTF3 homolog): (RNAi) WBPaper00028783
- act-2: (RNAi) WBPaper00028783
- mig-38: (RNAi) WBPaper00028783
- cisd-3.2: (RNAi) WBPaper00054223
- mig-22: (allele) WBPaper00028501
- sor-1: (RNAi) WBPaper00028783
- tyra-3: (RNAi) WBPaper00028783
- mix-1: (RNAi) WBPaper00028783
- mig-5: (allele) WBPaper00028396
- rpap-2: (RNAi) WBPaper00028783
- pat-3: (allele) WBPaper00060074; (RNAi) WBPaper00028783; (RNAi) WBPaper00031545; 1 more
- cct-8: (RNAi) WBPaper00028783
- adn-1: (allele) WB:WBVar00241510
- sop-2: (allele) WBPaper00028988
- eya-1: (allele) WBPaper00026796
- unc-5: (allele) WBPaper00005809; (allele) WBPaper00045341
- mdt-10: (RNAi) WBPaper00028783
- srf-8: (allele) WB:WBVar00142871
- prp-6: (RNAi) WBPaper00028783
- W07E6.5: (RNAi) WBPaper00028783
- dig-1: (RNAi) WBPaper00028783
- mig-15: (RNAi) WBPaper00028783
- act-3: (RNAi) WBPaper00028783
- cisd-3.1: (RNAi) WBPaper00054223
- Y19D2B.1: (RNAi) WBPaper00028783
- mtm-1: (RNAi) WBPaper00035284
- pyp-1: (RNAi) WBPaper00028783
- mig-23 (Nucleoside-diphosphatase mig-23): (allele) WBPaper00006309
- cisd-1: (allele) WBPaper00054223; (RNAi) WBPaper00054223
- vps-35: (allele) WBPaper00048950; (RNAi) WBPaper00048950
- prp-17: (RNAi) WBPaper00028783
- uso-1: (RNAi) WBPaper00028783
- apc-2: (RNAi) WBPaper00028783
- rab-6.2: (allele) WBPaper00048950; (RNAi) WBPaper00048950
- let-2: (RNAi) WBPaper00028783
- rpb-8: (RNAi) WBPaper00028783
- tra-1: (RNAi) WBPaper00028783
- gon-1 (A disintegrin and metalloproteinase with thrombospondin motifs gon-1;Peptidase M12B domain-containing protein): (RNAi) WBPaper00028783; (RNAi) WBPaper00003556
- mig-36: (allele) WB:WBVar00088192
- mig-39: (allele) WBPaper00046150
- sdn-1: (RNAi) WBPaper00028783
- mig-37: (allele) WB:WBVar00088188
- Y54E10A.29: (RNAi) WBPaper00026979
- rig-6: (RNAi) WBPaper00041705
- cacn-1: (allele) WB:WBVar00251902; (RNAi) WBPaper00028783; (RNAi) WBPaper00046150
- nhr-25 (Nuclear hormone receptor family member nhr-25): (RNAi) WBPaper00033102
- uba-2: (RNAi) WBPaper00028783
- mrps-30: (RNAi) WBPaper00028783
- dnj-22: (RNAi) WBPaper00028783
- src-1: (RNAi) WBPaper00026923; (RNAi) WBPaper00028783
- tba-4: (RNAi) WBPaper00028783
- symk-1: (RNAi) WBPaper00028783
- rnf-5: (allele) WBPaper00040713
- mcm-7: (RNAi) WBPaper00028783
- ced-12: (allele) WBPaper00004897
- pat-2: (RNAi) WBPaper00030828
- glr-7: (RNAi) WBPaper00028783

Further genes annotated to more specific terms (5):
ced-2 daf-12 daf-9 din-1 F47F6.11

Identifier: WBPhenotype:0000195
Parent terms: is a cell migration variant
Child terms with annotated genes: distal tip cell reflex failure (6); distal tip cell migration precocious (3)
